Congenital Nephrotic Syndrome with or without Ocular Abnormalities
Rattus norvegicus, Rat Genome Database disease ontology annotations

Identifier: DOID:9001617
Parent terms: is a familial nephrotic syndrome; is a Eye Abnormalities
Child terms with annotated genes: nephrotic syndrome type 5 (2)
Evidence codes: ISO sequence orthology

Genes annotated directly (1):
- Mmp1 (matrix metallopeptidase 1): ISO PMID:11014984

Further genes annotated to more specific terms (2):
Lamb2 Ppp2r5d
